# Coffin-Siris syndrome 4

Organism: Xenopus tropicalis
Source: Alliance of Genome Resources disease annotations
Evidence codes: IEA electronic annotation

A Coffin-Siris syndrome that has material basis in an autosomal dominant mutation of the SMARCA4 gene on chromosome 19p13.2.

Associated genes (1):
- smarca4 (SWI/SNF related BAF chromatin remodeling complex subunit ATPase 4): implicated via orthology, IEA based on SMARCA4 (Hsa)

Identifier: DOID:0070046
Synonyms: autosomal dominant mental retardation 16; CSS4; INTELLECTUAL DISABILITY, AUTOSOMAL DOMINANT 16; MRD16
Parent terms: is a Coffin-Siris syndrome
